Therapeutic Target Database, discontinued target

Drugs by highest clinical status
Discontinued in Phase 3: XEMILOFIBAN (inhibitor)
Discontinued in Phase 1: DMP-802 (inhibitor)
Terminated: L-709780 (inhibitor); Ro-43-8857 (inhibitor); SKF-107260 (inhibitor); L-738167 (inhibitor); DMP-757 (inhibitor); Ro-43-5054 (inhibitor); SC-47643 (inhibitor); SB-223245 (inhibitor)
Investigative: L-739758 (inhibitor); ISIS 25237; ROXIFIBAN (inhibitor); RWJ-53419 (inhibitor); L-750034 (inhibitor); L-756568 (inhibitor); SC-54701A (inhibitor); L-734115 (inhibitor); SB-207043 (inhibitor); ISIS 196103; L-746233 (inhibitor); L-767679 (inhibitor); C(RGDfF) (inhibitor); Ac-Asp-Arg-Leu-Asp-Ser-OH (inhibitor); C[-Arg-Gly-Asp-Acpca21-] (inhibitor); C-[-Arg-Gly-Asp-Acpca32-] (inhibitor); 3-(3-(carbamoyl)benzamido)propanoic acid (inhibitor); Cyclo-[-Arg-Gly-Asp-Amp22-] (inhibitor); Cyclo-[-Arg-Gly-Asp-Amp21-] (inhibitor); Cypate-[(RGD)2-NH2]2 (inhibitor); C[-Arg-Gly-Asp-Acpca35-] (inhibitor); C[RGDf-(S)-alpha-TfmV] (inhibitor); Cyclo-[-Arg-Gly-Asp-Amp26-] (inhibitor); E[c(RGDyK)]2 (inhibitor); C-[-Arg-Gly-Asp-Acpca30-] (inhibitor); C[-Arg-Gly-Asp-Acpca36-] (inhibitor); Gly-Arg-Gly-Asp-Ser (inhibitor); Cyclo-[-Arg-Gly-Asp-Amp25-] (inhibitor); C(RGDfMeF) (inhibitor); C[RGDf-(R)-alpha-TfmV] (inhibitor); C(Arg-Gly-Asp-D-Phe-Val) (inhibitor); C-[-Arg-Gly-Asp-Acpca31-] (inhibitor); RGDechi (inhibitor); 3-(3-(benzamido)-5-nitrobenzamido)propanoic acid (inhibitor); Cyclo(RGDfV) (control) (inhibitor); C[RGDf-(R)-N-Me-alpha-TfmF] (inhibitor); ISONIPECOTAMIDE (inhibitor); C[RGDf-(S)-alpha-TfmF] (inhibitor); CYCLORGDFV (inhibitor); Cyclo-[-Arg-Gly-Asp-Amp28-] (inhibitor); E[c(RGDyK)]2-PTX conjugate (inhibitor); Cypate-[(RGD)3-NH2]1 (inhibitor); C[-Arg-Gly-Asp-Acpca19-] (inhibitor); Gly-Arg-Gly-Asp-Ser-Pro-Lys (inhibitor); C[RGDf-(R)-alpha-TfmF] (inhibitor); C[RGDf-(S)-N-Me-alpha-TfmF] (inhibitor); Cypate-[(RGD)4-NH2]2 (inhibitor); C[-Arg-Gly-Asp-Acpca34-] (inhibitor); Cyclo-[-Arg-Gly-Asp-Amp24-] (inhibitor); Cypate-[(RGD)2-NH2]1 (inhibitor); N-(3,5-dichlorophenyl)imidodicarbonimidic diamide (inhibitor); C[-Arg-Gly-Asp-Acpca22-] (inhibitor); ST-1646 (inhibitor); Cyclo[RGDfK(cypate)] (inhibitor); 3-(3-(carbamoyl)benzamido)-3-phenylpropanoic acid (inhibitor); Cyclo-[-Arg-Gly-Asp-Amp27-] (inhibitor); C[RGD-(R)-alpha-TfmfV] (inhibitor); C-[-Arg-Gly-Asp-Acpca33-] (inhibitor); Cypate-[(RGD)3-NH2]2 (inhibitor); C[RGD-(S)-alpha-TfmfV] (inhibitor)
Investigative: C[-Arg-Gly-Asp-Acpca20-] (inhibitor); C[RGDf-(S,R)-alpha-Dfm-F] (inhibitor); AcDRGDS (inhibitor); Cypate-[(RGD)4-NH2]1 (inhibitor); Cyclo-[-Arg-Gly-Asp-Amp23-] (inhibitor); SB-265123 (inhibitor); C(-GRGDfL-) (inhibitor)

Function: Integrin alpha-IIb/beta-3 (ITGA2B:ITGB3) is a receptor for fibronectin, fibrinogen, plasminogen, prothrombin, thrombospondin and vitronectin. Integrins alpha-IIb/beta-3 and alpha-V/beta-3 recognize the sequence R-G-D in a wide array of ligands. Integrin alpha-IIb/beta-3 recognizes the sequence H-H-L-G-G-G-A-K-Q-A-G-D-V in fibrinogen gamma chain. Following activation integrin alpha-IIb/beta-3 brings about platelet/platelet interaction through binding of soluble fibrinogen. This step leads to rapid platelet aggregation which physically plugs ruptured endothelial surface. Fibrinogen binding enhances SELP expression in activated platelets. ITGAV:ITGB3 binds to fractalkine (CX3CL1) and acts as its coreceptor in CX3CR1-dependent fractalkine signaling. ITGAV:ITGB3 binds to NRG1 (via EGF domain) and this binding is essential for NRG1-ERBB signaling. ITGAV:ITGB3 binds to FGF1 and this binding is essential for FGF1 signaling. ITGAV:ITGB3 binds to FGF2 and this binding is essential for FGF2 signaling. ITGAV:ITGB3 binds to IGF1 and this binding is essential for IGF1 signaling. ITGAV:ITGB3 binds to IGF2 and this binding is essential for IGF2 signaling. ITGAV:ITGB3 binds to IL1B and this binding is essential for IL1B signaling. ITGAV:ITGB3 binds to PLA2G2A via a site (site 2) which is distinct from the classical ligand-binding site (site 1) and this induces integrin conformational changes and enhanced ligand binding to site 1. ITGAV:ITGB3 acts as a receptor for fibrillin-1 (FBN1) and mediates R-G-D-dependent cell adhesion to FBN1. Integrin alpha-V/beta-3 (ITGAV:ITGB3) is a receptor for cytotactin, fibronectin, laminin, matrix metalloproteinase-2, osteopontin, osteomodulin, prothrombin, thrombospondin, vitronectin and von Willebrand factor.
Class: mRNA target
Synonyms: Platelet membrane glycoprotein IIIa (mRNA); Integrin beta-3 (mRNA); GPIIIa (mRNA); GP3A (mRNA); CD61 (mRNA)
Gene: ITGB3
Target: ITGB3 messenger RNA (ITGB3 mRNA)
